iModulon: SoxLABCD iModulon
Species: Sulfolobus acidocaldarius DSM 639
Database: iModulonDB, dataset modulome
Function: SoxLABCD terminal oxidase gene cluster
Category: Other Functional
Method: independent component analysis of an RNA expression compendium
Expression variance explained: 0.84%

Member genes:
- soxL (SACI_RS11755): hypothetical protein
- petB_2 (SACI_RS10080): cytochrome bc complex cytochrome b subunit [Energy production and conversion]
- soxB (SACI_RS10085): quinol oxidase subunit 1, cytochrome b6 SoxB [Energy production and conversion]
- soxA (SACI_RS10090): quinol oxidase subunit 2, quinol oxidase SoxA [Energy production and conversion]
- soxC (SACI_RS10095): Rieske 2Fe-2S domain-containing protein [Inorganic ion transport and metabolism]
- Saci_2091 (SACI_RS10100): hypothetical protein
- soxD (SACI_RS10105): hypothetical protein
- Saci_2093 (SACI_RS10110): hypothetical protein
